Set: PMC3694431 F5
Species: Homo sapiens
Database: Enrichr library PFOCR Pathways 2023
Study: PMC3694431
Set type: genes read from a pathway figure of a published paper
Resource: https://pfocr.wikipathways.org/

Genes (69):
TP53, NEFH, SMURF1, INHBB, NEDD1, RGS19, NELL1, HSPG2, KLK6, ACTB, ATN1, KDM6B, NOTCH1, DLST, PDYN, TIMP3, HLA-C, KHDRBS2, ELAVL1, SH3GLB1, GNB4, GNAI1, WDR20, NEFL, GNAI3,
PLIN2, RRAS, FLNC, SEMA4B, GNG11, EZH2, NEFM, GREM1, ZHX1, CGA, GNAI2, GIPC2, APOE, RGS5, GPAM, PXN, SKP2, ERBB2, ACTR2, RBM39, TRIM54, VAMP2, OMD, BMPR1A, TUBA1A,
BMPR1B, BMP1, BCAN, GNB2, SOCS5, EZR, LMNA, HTT, AQP4, RIN2, BMP4, GIPC1, SP1, GNB1, EIF5B, FBLN2, NME2, FEN1, DLG4
